GO term: L-aspartate import across plasma membrane
Species: Mus musculus
Database: Gene Ontology annotations
Description: The directed movement of L-aspartate from outside of a cell, across the plasma membrane and into the cytosol.
Identifier: GO:0140009
Parent terms: is a L-aspartate transmembrane transport; is a amino acid import across plasma membrane
Aspect: biological process
Evidence codes: IBA biological aspect of ancestor; IDA direct assay; IEA electronic annotation; ISO sequence orthology; ISS sequence or structural similarity

Genes annotated directly (6):
- Slc1a5 (solute carrier family 1 (neutral amino acid transporter), member 5): involved in, IDA (part of transport across blood-brain barrier) PMID:14622120; IBA; ISO; IEA
- Slc1a3 (solute carrier family 1 (glial high affinity glutamate transporter), member 3): involved in, ISS; IBA; ISO; IEA
- Slc1a1 (solute carrier family 1 (neuronal/epithelial high affinity glutamate transporter, system Xag), member 1): involved in, ISS; IEA; ISO
- Slc1a2 (solute carrier family 1 (glial high affinity glutamate transporter), member 2): involved in, IEA; ISO
- Slc1a4 (solute carrier family 1 (glutamate/neutral amino acid transporter), member 4): involved in, IDA PMID:14622120; IEA
- Slc1a6 (solute carrier family 1 (high affinity aspartate/glutamate transporter), member 6): involved in, ISS; IEA; ISO
